mapks
Homo sapiens, Harmonizome dataset GeneRIF Biological Term Annotations

Set type: biological term
Association: gene-biological term associations from literature-supported statements describing functions of genes
Measurement: association by literature curation

Genes (73):
ABL1 AKT1 APOH ARRB2 BAX CCL2 CD14 CD38 CD40 CD40LG CFTR CR2 CSF2 CXCL1 CXCL8 DCTN1 DNAH11 DUSP1 EGFR EGR1 EP300 F2RL1 FAS GCG GHRHR
HMOX1 HRAS ICAM1 IGF1 IL12B IL1B IL23A IL27 IL6 JUN LRP6 LTB4R LTB4R2 MAP2K3 MAP2K4 MAP2K6 MAP3K20 MAPK1 MAPK14 MAPK3 MAPK8 MIR21 MMP1 MMP13 MMP3
MYB NCF1 NFE2L2 NFKB1 NOX1 P2RY2 PDCD4 PDCD6IP PIK3CA PLA2G4A PLD1 PRDX6 PTGS2 SCARB1 SERPINE1 SLC6A4 SLC9A1 SMAD3 SMTNL2 SPRY1 STAT3 TGFB1 TLR4
